Organism: Caenorhabditis elegans
Source: WormEnrichr library GO Biological Process AutoRIF Predicted zscore
Set type: genes predicted for the term from their co-expression with genes already linked to it

Genes (200):
abi-1, acs-19, air-1, aka-1, algn-9, app-1, atx-3, B0035.3, B0261.7, C01G8.1, C04B4.2, C04G6.4, C27C12.3, C27D9.1, C27F2.9, C30F12.2, C47E12.2, cchl-1, cct-2, cdc-48.1, cey-2, cey-3, cgh-1, cgt-3, cogc-5,
cogc-6, copd-1, cpn-1, cpna-3, ctns-1, cyb-2.1, cyb-2.2, cyld-1, D2023.6, dab-1, dagl-2, daz-1, deps-1, dhhc-6, dhs-22, dnj-16, dvc-1, egg-3, eif-2A, enol-1, ent-5, erfa-3, erl-1, F02E8.4, F11A10.5,
F18A1.7, F25B4.7, F25B5.6, F33H2.2, F35C11.5, F35G2.1, F37A4.1, F44E7.4, F55A11.7, F55A12.5, F56C9.3, fbxc-50, gei-14, gen-1, gld-3, gldi-2, gldi-5, gly-20, gly-3, gpdh-3, gras-1, gyg-2, H14A12.3, H27A22.1, him-3,
him-8, hop-1, hpo-40, hrde-2, hrdl-1, hrpk-1, hxk-1, ikke-1, ile-1, ima-1, ima-2, imp-2, imp-3, inx-14, K04F10.3, K07H8.2, K08E4.3, K08F4.3, K09E3.7, kars-1, kbrl-1, lotr-1, lsl-1, M01F1.4, marc-3,
mboa-2, meg-1, memi-1, mex-5, mex-6, mfsd-13.1, miga-1, mina-1, mip-1, mogs-1, mspn-1, neg-1, nhr-66, nish-1, nmrk-1, nra-2, oma-2, oops-1, paqr-1, pas-1, pdhk-2, pgap-1, pgm-3, pho-5, pos-1,
ppm-1.A, pst-1, ptr-2, puf-11, puf-3, puf-5, puf-6, puf-7, pup-2, pyk-1, pzf-1, R02F2.4, R04D3.3, rad-54.L, ran-3, rbg-3, rev-3, rmd-1, rml-1, rpn-5, rpt-1, sahd-1, sel-11, skr-17, slfl-5,
spn-4, spsb-2, sqv-5, sqv-7, srdf-3, suco-1, szy-4, T04A8.7, T05A7.1, T05H10.1, T09F3.2, T10C6.6, T12C9.7, T13F2.6, T19A6.1, T21B10.4, T22D1.5, T23B12.6, tag-340, tbc-3, tbx-36, tdc-1, trcs-1, uba-1, ucp-4,
ufd-3, ugtp-1, usip-1, vacl-14, vha-7, vpr-1, vps-35, W05F2.3, W06B4.1, W08F4.3, wago-1, wdr-4, xrep-4, Y18D10A.11, Y32H12A.7, Y47D9A.1, Y57E12AL.1, zif-1, zipt-7.1, ZK1236.1, ZK546.2, ZK616.5, ZK632.4, ZK973.1, zyg-11

Gene set: nucleotide-sugar biosynthetic process (GO:0009226)
